Organism: Homo sapiens
Source: Harmonizome dataset GO Cellular Component Annotations 2015
Set type: cellular component

Genes (9):
DDX39B, PRPF31, SNRPB, SNRPD1, SNRPD2, SNRPD3, SNRPE, SNRPF, SNRPG

Gene set: u4 snrnp
A ribonucleoprotein complex that contains small nuclear RNA U4. (Gene Ontology, GO_0005687)
Link: http://amigo.geneontology.org/amigo/term/GO:0005687
